# Benign tumor of pancreas

Organism: Homo sapiens
Source: DisGeNET, curated associations
Class: Neoplastic Process

Associated genes (13):
- AKT2 (AKT serine/threonine kinase 2): score 0.30; CGI; 0 papers
- APC (APC regulator of Wnt signaling pathway): score 0.30; CGI; 0 papers
- BRCA1 (BRCA1 DNA repair associated): score 0.30; CGI; 0 papers
- BRCA2 (BRCA2 DNA repair associated): score 0.30; CGI; 0 papers
- CDKN2A (cyclin dependent kinase inhibitor 2A): score 0.30; CGI; 0 papers
- EP300 (EP300 lysine acetyltransferase): score 0.30; CGI; 0 papers
- KRAS (KRas proto-oncogene, GTPase): score 0.30; CGI; 0 papers
- SMAD4 (SMAD family member 4): score 0.30; CGI; 0 papers
- RBBP8 (RB binding protein 8, endonuclease): score 0.30; CGI; 0 papers
- MAP2K4 (mitogen-activated protein kinase kinase 4): score 0.30; CGI; 0 papers
- STK11 (serine/threonine kinase 11): score 0.30; CGI; 0 papers
- TP53 (tumor protein p53): score 0.30; CGI; 0 papers
- RNF43 (ring finger protein 43): score 0.30; CGI; 0 papers

UMLS: C0347284
